microRNA set: Mrgprb1
Species: Mus musculus
Database: miEAA, miRTarBase mature

microRNAs (10):
- mmu-miR-665-3p
- mmu-miR-3082-5p
- mmu-miR-1195
- mmu-miR-1199-5p
- mmu-miR-1896
- mmu-miR-706
- mmu-miR-3089-5p
- mmu-miR-804
- mmu-miR-5135
- mmu-miR-363-5p
